PCGF2 (polycomb group ring finger 2)
Homo sapiens, GTRD 20.06

Method: at least one ChIP-seq meta-cluster of the factor in the promoter, -1000 to +100 bp from the transcription start site

Bound genes (2506):
AAMDC, ABCA10, ABCA17P, ABCA2, ABCA3, ABCB8, ABCC5-AS1, ABCC8, ABCC9, ABCD2, ABCF2, ABHD11, AC003986.2, AC003991.1, AC004054.1, AC005288.1, AC005332.4, AC005537.1, AC005779.2, AC005972.1, AC005972.3, AC006116.6, AC006450.1, AC007326.2, AC007405.2,
AC007491.1, AC008601.1, AC008808.2, AC008957.3, AC009126.1, AC009487.1, AC009487.3, AC009509.2, AC009531.1, AC009961.1, AC010245.2, AC010719.1, AC010761.2, AC010776.2, AC012339.1, AC015911.3, AC015911.5, AC015912.3, AC018358.1, AC018730.1, AC018755.4, AC019131.1, AC022182.1, AC022509.3, AC024267.6,
AC025442.1, AC027031.1, AC027031.2, AC034223.1, AC068205.2, AC068389.2, AC073050.1, AC073869.5, AC074099.1, AC078846.1, AC078929.1, AC079305.3, AC079447.1, AC079790.1, AC084262.1, AC084864.1, AC084871.1, AC087620.1, AC090116.1, AC091096.1, AC091133.3, AC091173.1, AC091271.1, AC092078.1, AC092567.1,
AC093503.1, AC093702.1, AC093833.1, AC099786.1, AC100791.2, AC100872.2, AC103702.1, AC104123.1, AC104461.1, AC104472.1, AC104794.2, AC105389.1, AC106864.1, AC108482.1, AC112495.1, AC113398.2, AC117394.2, AC119868.2, AC120024.1, AC121761.2, AC125613.1, AC129492.2, AC132807.1, AC134312.1, AC135166.1,
AC135371.1, AC142472.1, AC243773.1, AC245052.1, ACACB, ACADL, ACADSB, ACP3, ACP7, ACSF2, ACSL1, ACTG1, ACTG1P25, ACTRT3, ACVR1B, ADAM15, ADAM23, ADAMTS16-DT, ADAMTS19, ADAMTS6, ADAMTS9-AS1, ADAMTSL1, ADAP1, ADCYAP1, ADGB,
ADGB-DT, ADGRB3, ADGRL2, ADGRV1, ADPGK, ADPRS, ADRA1A, AF130359.1, AFF4-DT, AFG2A, AGO3, AGPAT1, AGPAT3, AGPAT5, AGR3, AHI1, AHI1-DT, AHR, AHSA2P, AJUBA, AKR1C3, AKT1S1, AKT3, AL031665.2, AL079343.1,
AL109976.1, AL121790.1, AL121790.2, AL133551.1, AL135960.1, AL158211.1, AL160262.1, AL162258.2, AL355472.3, AL356652.1, AL359182.1, AL390760.1, AL391069.3, AL450263.1, AL451127.1, AL512310.9, AL589923.1, AL590483.2, AL592430.2, AL592494.2, ALB, ALDH1A1, ALDH1A2, ALDOA, ALG6,
ALMS1, ALYREF, AMOTL1, ANAPC11, ANAPC2, ANK1, ANK3, ANKRD12, ANKRD13D, ANKRD24, ANKRD40, ANKRD6, ANKRD60, ANKRD62P1, ANKS1B, ANKUB1, ANO10, ANO3, ANXA11, ANXA2R-AS1, ANXA6, ANXA7, AP000282.1, AP000697.1, AP000769.2,
AP000892.1, AP000894.3, AP000894.4, AP001007.2, AP001160.3, AP001172.1, AP001172.2, AP002008.1, AP003059.1, AP003476.1, AP005229.2, AP005271.1, AP1S1, AP3S2, AP5B1, APC2, APELA, APLP2, AQP4-AS1, ARHGAP31, ARHGEF1, ARHGEF16, ARHGEF6, ARID1B, ARID3A,
ARID5B, ARIH1, ARMC1, ARMH1, ARMH3, ARPC5L, ARPP21, ARRDC1, ART2BP, ART5, ARV1, ARX, ASAP3, ASB4, ASB7, ASCL4, ATAD2, ATF7IP2, ATL1, ATL2, ATL3, ATP13A3, ATP13A4, ATP1B2, ATP5MC2,
ATP5MJ, ATP6V0B, ATP6V1D, ATP8B3, AUP1, AURKAIP1, AXIN2, AZI2, B3GALT5-AS1, B4GALT2, B4GALT7, B4GAT1-DT, BAHCC1, BAMBI, BARHL1, BARHL2, BAZ2A, BBIP1, BCHE, BCL2, BCL7B, BEND6, BET1, BET1L, BHLHE22,
BHLHE22-AS1, BHLHE41, BHMT, BICDL1, BIK, BLOC1S3, BMAL2, BMF, BMI1, BMP3, BMPER, BMPR1B, BMX, BNC2, BNC2-AS1, BRCA2, BRD4, BRD7, BRD8, BRINP3, BRINP3-DT, BSPRY, BTNL2, BUD13, BUD13-DT,
C11orf58, C11orf68, C12orf75, C12orf76, C14orf39, C17orf75, C1orf174, C1orf21, C1orf53, C2CD4A, C2orf15, C3orf49, C6orf141, C6orf52, C6orf58, CAB39L, CACNA1A, CACNB2, CACNB4, CALM3, CAMK1D, CAMLG, CAMTA1, CAP1P2, CARM1,
CASP2, CBL, CBX1, CBX3P2, CBX8, CCDC106, CCDC126, CCDC13, CCDC148, CCDC149, CCDC15, CCDC192, CCDC196, CCDC198, CCDC66, CCDC78, CCDC81, CCDC82, CCK, CCNA1, CCND2, CCNE1, CCNI, CCNJL, CCNL1,
CCNO, CCT4, CCT5, CD24, CD52, CDC23, CDC37, CDC42BPA, CDC50B, CDC6, CDCA7, CDH10, CDH12, CDH8, CDK5RAP1, CDK6, CDKL3, CDKL5, CDKN1C, CDKN2A, CDKN2D, CDON, CECR2, CELF2, CENPN,
CENPU, CEP43, CEP89, CFAP221, CFAP276, CFAP298, CFAP298-TCP10L, CFAP418, CFAP53P1, CGB7, CHCHD2, CHCT1, CHD7, CHID1, CHL1, CHMP6, CHN1, CHN2, CHODL, CHP1, CHRD, CHROMR, CHTF8, CIAO3, CIBAR1,
CIBAR1-DT, CITED1, CIZ1, CKAP5, CLCN2, CLDN8, CLDND1, CLEC2B, CLEC2L, CLIP4, CLNK, CLOCK, CLPTM1, CLPTM1L, CLTC, CLUL1, CLVS1, CLVS2, CLXN, CMC2, CMIP, CMTM7, CNEP1R1, CNIH1, CNIH3-AS2,
CNIH4, CNOT4, CNTN4, CNTN5, CNTN6, COL14A1, COL19A1, COL25A1, COL25A1-DT, COLCA1, COLGALT2, COMMD1, COPS4, COPS7B, COPZ1, CORO1B, CORO2A, COSMOC, COX16, COX20, COX5B, COX6C, COXFA4, CP, CPEB4,
CPED1, CPM, CPSF7, CPVL, CR1, CR2, CRACR2B, CREB5, CRHR1, CRISPLD2, CRLF1, CRTAM, CRYBG1, CRYGS, CRYM, CSF1R, CSF2RA, CSMD3, CSNK1E, CSNK1G2, CSNK2B, CSRNP1, CSTPP1, CT75, CTBP1,
CTBP1-DT, CTNNA3, CTNNAL1, CTNNB1, CTNND1, CTTNBP2, CTXND1, CUX1, CXXC4, CXXC5, CYBRD1, CYP1B1-AS1, CYP26A1, CYP26B1, CYP27A1, CYP46A1, DACH1, DACT1, DAGLA, DAP3, DBX1, DCAF4, DCBLD2, DCDC2, DCP1A,
DCTPP1, DDA1, DDIT4, DDX1, DDX43P3, DDX47, DDX52, DDX55, DEDD2, DEFB109F, DEFB126, DEFB127, DEFB132, DENND1A, DENND1C, DENND3, DENND4B, DENR, DET1, DEUP1, DEXI, DGKB, DGUOK-AS1, DHRS1, DHRS9,
DIO2, DIS3L, DIS3L-AS1, DISP3, DKK2, DLC1, DLEU2, DLG2, DLG3, DLG5, DLGAP2, DLX2, DLX4, DLX6, DMAC2L, DMAP1, DMRTA2, DMXL1, DMXL2, DNAAF1, DNAAF5, DNAH8, DNAI3, DNAJB9, DNAJC1,
DNAJC25, DNAJC25-GNG10, DNAJC5B, DNLZ, DNM1, DNMT3B, DNPEP, DOCK8-AS1, DOHH, DPH1, DPH2, DPH7, DPP9, DPPA5, DPY19L2, DPYSL5, DRAP1, DRGX, DSP-AS1, DST, DTNA, DUS1L, DUSP10, DYRK4, E2F3,
E2F8, EARS2, EBF1, EBF4, ECE1, ECI1, EDN1, EEF1AKMT3, EEF1D, EEIG2, EFNA1, EGLN3, EHD1, EHD2, EHF, EIF2A, EIF2S1, EIF2S3, EIF3G, EIF4E1B, EIF4E3, ELAPOR1, ELAVL1, ELL, ELMO1,
EMBP1, EMC1, EMC2, EMILIN2, EML5, EML6, EMX1, EMX2, EMX2OS, EN1, ENAH, ENDOG, ENDOV, ENPP5, ENSG00000004866, ENSG00000124224, ENSG00000131982, ENSG00000141858, ENSG00000145979, ENSG00000148362, ENSG00000156273, ENSG00000159216, ENSG00000159712, ENSG00000163156, ENSG00000164393,
ENSG00000175741, ENSG00000182912, ENSG00000182921, ENSG00000186369, ENSG00000186854, ENSG00000188459, ENSG00000196951, ENSG00000197099, ENSG00000203709, ENSG00000204352, ENSG00000205794, ENSG00000213160, ENSG00000214077, ENSG00000214111, ENSG00000214145, ENSG00000214796, ENSG00000215367, ENSG00000215447, ENSG00000216364, ENSG00000216519, ENSG00000216621, ENSG00000217372, ENSG00000218018, ENSG00000218980, ENSG00000223635,
ENSG00000224040, ENSG00000224149, ENSG00000224334, ENSG00000224486, ENSG00000224806, ENSG00000224850, ENSG00000224936, ENSG00000224988, ENSG00000225136, ENSG00000225552, ENSG00000225642, ENSG00000225943, ENSG00000226580, ENSG00000226767, ENSG00000226853, ENSG00000226878, ENSG00000226912, ENSG00000227009, ENSG00000227175, ENSG00000227295, ENSG00000227492, ENSG00000227663, ENSG00000227803, ENSG00000227934, ENSG00000228236,
ENSG00000228327, ENSG00000228624, ENSG00000228737, ENSG00000228918, ENSG00000229107, ENSG00000229498, ENSG00000229715, ENSG00000229840, ENSG00000229927, ENSG00000229947, ENSG00000229989, ENSG00000230832, ENSG00000230910, ENSG00000231300, ENSG00000231304, ENSG00000231764, ENSG00000231808, ENSG00000231916, ENSG00000232022, ENSG00000232185, ENSG00000232238, ENSG00000232298, ENSG00000232504, ENSG00000232791, ENSG00000233058,
ENSG00000233108, ENSG00000233117, ENSG00000233225, ENSG00000233297, ENSG00000233405, ENSG00000233491, ENSG00000233529, ENSG00000233639, ENSG00000233859, ENSG00000233871, ENSG00000234104, ENSG00000234297, ENSG00000234350, ENSG00000234388, ENSG00000234683, ENSG00000235040, ENSG00000235189, ENSG00000235280, ENSG00000235930, ENSG00000236420, ENSG00000236437, ENSG00000236643, ENSG00000236686, ENSG00000236894, ENSG00000237380,
ENSG00000237396, ENSG00000237436, ENSG00000237438, ENSG00000237854, ENSG00000237922, ENSG00000237980, ENSG00000239828, ENSG00000240103, ENSG00000240216, ENSG00000241102, ENSG00000241529, ENSG00000243167, ENSG00000243620, ENSG00000244273, ENSG00000244627, ENSG00000245330, ENSG00000245526, ENSG00000245552, ENSG00000245910, ENSG00000246095, ENSG00000247872, ENSG00000248050, ENSG00000248302, ENSG00000248408, ENSG00000248708,
ENSG00000249352, ENSG00000249421, ENSG00000249494, ENSG00000249599, ENSG00000249679, ENSG00000249860, ENSG00000249898, ENSG00000249981, ENSG00000250103, ENSG00000250343, ENSG00000250344, ENSG00000250387, ENSG00000250629, ENSG00000250853, ENSG00000250929, ENSG00000250979, ENSG00000251062, ENSG00000251604, ENSG00000253552, ENSG00000253553, ENSG00000253582, ENSG00000253677, ENSG00000254080, ENSG00000254262, ENSG00000254271,
ENSG00000254275, ENSG00000254367, ENSG00000254481, ENSG00000254498, ENSG00000254553, ENSG00000254944, ENSG00000255166, ENSG00000255330, ENSG00000256030, ENSG00000256083, ENSG00000256155, ENSG00000256164, ENSG00000256591, ENSG00000256632, ENSG00000256879, ENSG00000257135, ENSG00000257252, ENSG00000257319, ENSG00000257582, ENSG00000257800, ENSG00000257818, ENSG00000257912, ENSG00000257921, ENSG00000258017, ENSG00000258179,
ENSG00000258197, ENSG00000258457, ENSG00000258590, ENSG00000258704, ENSG00000259132, ENSG00000259251, ENSG00000259280, ENSG00000259285, ENSG00000259301, ENSG00000259848, ENSG00000260797, ENSG00000260923, ENSG00000261423, ENSG00000261437, ENSG00000261575, ENSG00000263020, ENSG00000263917, ENSG00000263934, ENSG00000264058, ENSG00000264373, ENSG00000264538, ENSG00000264920, ENSG00000265008, ENSG00000265179, ENSG00000266707,
ENSG00000267121, ENSG00000267166, ENSG00000267333, ENSG00000267415, ENSG00000267691, ENSG00000268400, ENSG00000268505, ENSG00000268758, ENSG00000269388, ENSG00000269800, ENSG00000270111, ENSG00000271022, ENSG00000271180, ENSG00000271190, ENSG00000271741, ENSG00000271749, ENSG00000271888, ENSG00000272562, ENSG00000272801, ENSG00000272921, ENSG00000272980, ENSG00000273433, ENSG00000273571, ENSG00000273596, ENSG00000273634,
ENSG00000274396, ENSG00000274864, ENSG00000275011, ENSG00000275038, ENSG00000275198, ENSG00000275634, ENSG00000275981, ENSG00000276690, ENSG00000277602, ENSG00000277694, ENSG00000277994, ENSG00000278026, ENSG00000278986, ENSG00000279065, ENSG00000279137, ENSG00000279220, ENSG00000279306, ENSG00000279359, ENSG00000279631, ENSG00000279693, ENSG00000279774, ENSG00000279799, ENSG00000279869, ENSG00000280233, ENSG00000280414,
ENSG00000280453, ENSG00000281880, ENSG00000282996, ENSG00000283101, ENSG00000283251, ENSG00000283321, ENSG00000283411, ENSG00000283518, ENSG00000283529, ENSG00000283563, ENSG00000283619, ENTR1, ENTREP2, EPB41L4A, EPC2, EPCIP-AS1, EPHA3, EPHA5, EPHA5-AS1, EPHA6, EPHA7, ERG, ERGIC2, ERGIC3, ERO1B,
ERVV-1, ERVW-1, ESAM, ESR1, ESRP1, ESRRG, ESYT2, ETS2, ETV5, EVA1B, EVI5L, EVX1, EVX2, EXD1, EXD3, EXO1, EXPH5, EXT1, EYA1, EYA2, EYA4, EYS, F11, F2R, FAAP24,
FABP5P3, FAH, FAM107B, FAM110B, FAM120B, FAM149A, FAM177B, FAM184A, FAM240A, FAM47E, FAM47E-STBD1, FAM76A, FAM81A, FANCE, FAP, FAR2-AS1, FARSA, FASN, FBF1, FBLIM1, FBXL14, FBXL5, FBXO31, FCAR, FCHSD2,
FCRLB, FENDRR, FEZF1, FEZF1-AS1, FEZF2, FGF10, FGF10-AS1, FGF12, FGF7, FGF9, FHL2, FIGLA, FILIP1, FKBP4, FLOT2, FLT4, FLVCR1, FMNL1, FMNL3, FN3K, FNBP1L, FOXA1, FOXB2, FOXD3-AS1, FOXG1,
FOXI3, FOXN3, FRA10AC1, FREM2, FREM3, FRMD4A, FRMD4B, FRMD6, FSCN1, FST, FTCDNL1, FUZ, G0S2, G6PC3, GAA, GABBR2, GABRA6, GABRB2, GABRR3, GAD1, GAL3ST4, GALM, GAP43, GAPT, GARNL3,
GARRE1, GAS2, GATA3, GATA3-AS1, GATA5, GATA6, GATA6-AS1, GATAD2A, GATAD2B, GATM, GBA1, GBX2, GBX2-AS1, GCM1, GCNT2, GDA, GDF15, GFER, GFI1, GFM2, GFRA1, GFRA2, GFUS, GFY, GHET1,
GIMAP2, GJC1, GJD2, GJD4-AS1, GLIPR1L1, GLIS1, GLRA1, GLS2, GNA15-DT, GNAL, GNAO1, GNAO1-DT, GNAS, GNB1, GNB1-DT, GNB4, GNG4, GNG7, GPANK1, GPAT3, GPBP1, GPC2, GPM6A, GPR137, GPR161,
GRAMD1C, GRB2, GREB1, GRHL2, GRHL3, GRIA4, GRID2, GRK4, GRPEL1, GSC, GSDME, GSTK1, GTF2B, GTF3C2, GTF3C2-AS2, GTF3C3, GTF3C5, GTF3C6, GTSF1, GUCY2D, GUSBP2, GYS1, GYS2, H1-9P, H3-3A,
H4C4, HAGHL, HAND1, HAPSTR2, HAS2-AS1, HASPIN, HAUS3, HAUS6P1, HBS1L, HCG25, HDAC9, HECTD1, HECTD3, HECTD4, HES4, HEXIM1, HEY1, HEY2, HEY2-AS1, HGF, HHIP, HIBCH, HIRA, HIVEP1, HLCS,
HLF, HMCN1, HMGA2, HMGN4, HMGXB3, HMSD, HMX3, HNRNPU, HOMER1, HOMER2, HOOK1, HOPX, HOXA-AS3, HOXA13, HOXA2, HOXA3, HOXA4, HOXA5, HOXA6, HOXB-AS3, HOXB3, HOXB5, HOXB6, HOXB7, HOXB8,
HOXB9, HOXC4, HOXC6, HOXD1, HOXD3, HOXD8, HPGD, HSD17B11, HSD17B6, HSDL1, HSPBAP1P1, HSPD1P10, HSPG2, HTR2A, HTR3B, HTR7, HTRA2, HYAL2, ICAM4, IDI1, IFI16, IFI44L, IFIT3, IFNG, IFT25,
IFT70A, IFT80, IFTAP, IGF1, IGF1R, IGF2BP1, IGF2BP2, IGF2BP3, IGFL4, IGHMBP2, IGHV3-38, IGHV3-73, IGHV5-51, IGSF11, IGSF9, IKZF3, IKZF5, IL17D, IL1RAPL1, IL5RA, ILDR2, ILF3, ILF3-DT, ILK, IMPDH1,
INO80, INPPL1, INSL6, INTS1, INTS12, INTS6, INTS6-AS1, IPCEF1, IPO9, IPO9-AS1, IQGAP2, IQUB, IRAG2, IRAK1, IRF8, IRX5, ISG15, ISL1-DT, ISM1, ITFG2-AS1, ITGA9, ITGAE, ITGB4, ITIH4, ITPR1,
JADE2, JAML, JARID2, KANSL1, KANSL1-AS1, KATNB1, KBTBD11, KBTBD12, KCNB1, KCND2, KCNJ10, KCNJ8, KCNJ9, KCNN2, KCNQ1DN, KCNQ5, KCNS1, KCTD1, KCTD15, KCTD19, KDELR2, KDF1, KDM1A, KDM5B, KDM7A-DT,
KDM8, KHK, KIAA1143, KIAA1586, KIF15, KIF25, KIRREL2, KLC4, KLF14, KLF3, KLF5, KLHDC8A, KLHL12, KLHL2, KLHL27, KLKB1, KMO, KMT2C, KMT5A, KPNB1, KPNB1-DT, KRABD3, KRT10, KRT222, KRT223P,
KRT27, KRT33A, KXD1, L3MBTL3, L3MBTL4, LACTBL1, LAMC1, LAMTOR1, LBX1-AS1, LCDR, LCEP1, LCP1, LEF1, LEF1-AS1, LEMD1, LGI3, LGR5, LHX1, LHX1-DT, LHX2, LHX2-AS1, LHX6, LHX9, LIFR-AS1, LIMA1,
LIMD1, LIN28B-AS1, LINC00160, LINC00237, LINC00261, LINC00320, LINC00466, LINC00543, LINC00620, LINC00629, LINC00635, LINC00652, LINC00682, LINC00845, LINC00867, LINC00869, LINC00911, LINC00933, LINC00964, LINC01305, LINC01391, LINC01409, LINC01547, LINC01551, LINC01567,
LINC01569, LINC01629, LINC01776, LINC01787, LINC01873, LINC01923, LINC02015, LINC02052, LINC02068, LINC02098, LINC02118, LINC02160, LINC02268, LINC02299, LINC02316, LINC02366, LINC02454, LINC02587, LINC02613, LINC02642, LINC02823, LINC02884, LINC02944, LINC02955, LINC02983,
LINC03007, LINC03008, LINC03012, LINC03046, LINC03146, LINS1, LMAN2, LMNB1, LMNB1-DT, LMO3, LNC-LBCS, LOC100129434, LOC100130801, LOC100133252, LOC100419859, LOC100420008, LOC101926964, LOC101927269, LOC101927413, LOC101927609, LOC101927687, LOC102723834, LOC105369187, LOC105372435, LOC105372558,
LOC105374235, LOC105375342, LOC105375556, LOC105379327, LOC107986951, LOC115308161, LOC124900227, LOC124900339, LOC124900535, LOC124901405, LOC124902062, LOC124902081, LOC124902888, LOC124903413, LOC124904039, LOC124904048, LOC124904695, LOC124904890, LOC124905012, LOC124905716, LOC128071543, LOC284788, LOC284798, LOC780529, LPAR3,
LPCAT1, LRAT, LRATD2, LRBA, LRCH1, LRFN5, LRP1B, LRP2, LRP4, LRP4-AS1, LRRC2, LRRC31, LRRC36, LRRC37A5P, LRRC37A6P, LRRC63, LRRC9, LRRFIP1, LRRK1, LRRTM3, LRSAM1, LTBP2, LYSMD1, LYVE1, MACF1,
MAEA, MAGI2, MAGI3, MAK16, MALAT1, MALSU1, MAN1A1, MAN1A2, MAN1C1, MANSC1, MAOA, MAP1LC3B, MAP3K3, MAP3K4-AS1, MAP3K5, MAP3K8, MAP4K4, MAP7-AS1, MAPK11, MAPKBP1, MAPRE2, MARCHF2, MARCHF7, MARCHF8, MARK1,
MAST4, MATCAP2, MATN2, MBD3, MBNL1, MBNL3, MBOAT7, MCF2L2, MCIDAS, MCM3AP, MCOLN2, MCOLN3, MCTP2, MDC1, MDM2, MDM4, MECOM, MECP2, MED12L, MED24, MED29, MEF2C, MEGF8, MEMO1, MEOX2,
MEPCE, METTL1, METTL17, MGAT4A, MGAT4C, MGC16275, MGST2, MIA3, MICAL3, MICU1, MIER1, MIGA1, MINPP1, MIR122HG, MIR1290, MIR148A, MIR153-2, MIR17HG, MIR1915, MIR1915HG, MIR193BHG, MIR196A1, MIR3190, MIR3665, MIR3678,
MIR3936HG, MIR4457, MIR449C, MIR4740, MIR4754, MIR5188, MIR5680, MIR6074, MIR648, MIR661, MIR6731, MIR6841, MIR759, MIR9-1, MIR9-1HG, MIR9-3HG, MIR99AHG, MLEC, MLLT1, MMD, MME, MMP25, MMRN1, MNAT1, MOB1A,
MOCOS, MON1A, MORC3, MORN4, MPDU1, MPDU1-AS1, MPZL2, MRGPRX7P, MROH8, MRPL2, MRPL21, MRPL40, MRPS16, MRPS24, MRPS27, MRTO4, MS4A12, MSANTD3, MSC, MSC-AS1, MSI2, MT1A, MT1JP, MTA2, MTATP6P23,
MTCL3, MTCO1P38, MTCO1P52, MTF2, MTHFD2L, MTHFS, MTRES1, MTUS1-DT, MTUS2, MXD3, MYBPC1, MYC, MYCL, MYH11, MYL12-AS1, MYL12B, MYNN, MYO1D, MYO6, MYPN, MYRF, MYRIP, NAA11, NAALAD2, NAALADL2,
NALF1, NAMPT, NAMPT-AS1, NBN, NCALD, NCAM1-AS2, NCAM2, NCBP2, NCBP2AS2, NCOA1, NCR1, NDNF, NDUFAF4, NDUFB1P2, NDUFB2, NDUFB2-AS1, NDUFB5P1, NDUFB7, NDUFC2, NDUFC2-KCTD14, NDUFS4, NDUFV1, NDUFV1-DT, NDUFV2-AS1, NEAT1,
NECAP1P2, NEFL, NEO1, NETO1, NEUROG2, NF1, NFIA, NFIB, NFIB-AS1, NFIC, NHLH2, NKTR, NKX1-2, NKX2-1, NKX2-4, NKX3-2, NKX6-1, NLGN1, NLRP14, NMD3, NME4, NMI, NOP9, NOTO, NOVA1,
NOX4, NOXA1, NOXO1, NPAS3, NPL, NPNT, NPY1R, NR1D2, NR2E1, NR2F1, NR2F6, NR5A2, NRF1, NRG1, NRG4, NRN1, NRXN2, NSA2, NSUN4, NT5C3A, NTM-AS3, NTN4, NTNG1, NTS, NUDC,
NUDT2, NUDT3, NUDT4, NUDT6, NUP133, NUP210, NUP43, NUSAP1, NXN, NXPH1, NYAP1, OAS1, OCLN, ODC1, OIP5, OLIG3, OPA1, OPN5, OR13A1, OR2T11, OR2Y1, OR4F17, OR4G3P, OR6R1P, ORC5,
ORMDL1, OSBP2, OSBPL9, OSTM1, OSTN, OTP, OTUD4, OXR1, P2RY14, P3H3, PADI2, PAF1, PAFAH2, PAIP2B, PAK1, PAK1IP1, PAK2, PAK4, PAPPA, PAQR4, PAQR9, PAQR9-AS1, PARP2, PART1, PAWRP1,
PAX6, PAXBP1, PCBD2, PCBP3, PCDH1, PCDH10, PCDH15, PCDH17, PCDH9, PCDHB7, PCDHB9, PCMT1, PCOLCE2, PCSK1N, PCSK2, PCSK9, PDCD6IPP2, PDE4A, PDE4D, PDE6D, PDGFRA, PDIK1L, PDK4, PDX1, PDXDC1,
PDXK, PDZPH1P, PELI2, PET100, PEX1, PEX10, PEX5L, PEX5L-AS2, PFKM, PFKP, PFN2, PFN3, PGD, PGM5P3-AS1, PHF19, PHF21B, PHF24, PHKA2, PHOX2B, PHOX2B-AS1, PHPT1, PI16, PI4K2B, PI4KA, PI4KB,
PIGV, PIK3C2B, PIK3C2G, PIK3R1, PIM2, PINK1, PITX2, PKMYT1, PKN1, PKP4, PLA2G7, PLAAT3, PLAAT5, PLAGL1, PLEC, PLEKHA5, PLEKHG5, PLK2, PLPP1, PLXDC2, PLXNA4-AS2, PM20D2, PMEL, PMP2, PMPCA,
PMS1, PNPLA8, PNRC2, POC5, PODXL, POFUT2, POLD1, POLD3, POLE, POLE4, POLG, POLG-DT, POLN, POLR1F, POLR1G, POLR2E, POLR2H, POLR2K, POPDC3, POU2F1, POU2F3, POU3F3, POU4F1, POU6F2, PPAN,
PPAN-P2RY11, PPFIA4, PPM1G, PPM1L, PPP1CA, PPP1CB, PPP1CC, PPP1R13B, PPP1R13B-DT, PPP1R13L, PPP1R1C, PPP1R36, PPP1R3E, PPP1R9A, PPP2R2B, PPP2R5C, PPP3CB-AS1, PPP4R4, PPP5D1P, PPP6R1, PRAME, PRAME-AS, PRDM1, PRDM13, PRDM14,
PRDM16-DT, PRDM2, PRDM6, PRDM6-AS1, PRDX1, PRELID3A, PREX2, PRICKLE1, PRIM1, PRKCQ, PRKG1, PROM1, PRPF18, PRPF6, PRR14, PRR5L, PSD, PSKH2, PSMD14-DT, PSMF1, PSMG2, PSMG4, PSRC1, PTCD2, PTENP1,
PTGER4, PTGS2, PTH2, PTHLH, PTK2, PTOV1, PTOV1-AS1, PTPN4, PTPRG-AS1, PTPRZ1, PUF60, PXDNL, PXMP2, PXN, PXYLP1, PYDC1, PYGL, PYHIN1, QPCT, QSOX1, RAB11A, RAB3C, RAB3IP, RAB3IP-DT, RAB4A-AS1,
RAB6D, RABL3, RAD51B, RAD54L, RADX, RAI14, RAI2, RALYL, RANBP3L, RAP1A, RAP2B, RAPGEF1, RAPGEF4-AS1, RARB, RASEF, RASGRF2, RASSF5, RBBP5, RBBP6, RBBP8, RBM22, RBM26, RBM38, RBM47, RBM48,
RBM4B, RBPMS, RBPMS-AS1, RCAN2, RCAN3, RCC1, RCE1, RCN1, RDH10, REL, REL-DT, RELN, RERGL, REX1BD, RFC1, RFX4, RGCC, RGS20, RGS4, RHBDL3, RHEX, RHOT2, RHPN2, RIC8A, RIMOC1,
RIMS1, RIMS2, RING1, RIPK4, RMDN3, RMP24, RN7SKP225, RN7SL147P, RN7SL734P, RNA5SP21, RNA5SP304, RNA5SP63, RNA5SP67, RNASE12, RNASEH1P1, RNF128, RNF138, RNF168, RNF187, RNF19A, RNF212B, RNF213-AS1, RNF216, RNF220, RNF32,
RNF43, RNF44, RNF5, RNFT2, RNU1-154P, RNU1-17P, RNU2-2, RNU2-23P, RNU4-1, RNU4-2, RNU5A-8P, RNU5D-1, RNU5F-1, RNU6-369P, RNU6-476P, RNU6-559P, RNU6-743P, RNU6-928P, RNU7-156P, RNU7-81P, RNVU1-22, RNVU1-27, RNVU1-34, RNY1, RO60,
ROBO2, RORA, RORA-AS1, RORB, ROS1, RP1L1, RPL10P11, RPL12, RPL19P2, RPL22, RPL23AP21, RPL26P25, RPL29P34, RPL32P23, RPL34P27, RPL36AP21, RPL7, RPL7AP30, RPL7L1P8, RPL7P25, RPL9P24, RPN2, RPP30, RPPH1, RPS15AP27,
RPS4XP12, RPS4XP16, RPS5, RPS6KA4, RPS6KC1, RPS7P1, RPS9, RPSAP52, RPUSD2, RRAGD, RRP1, RRP8, RSAD1, RSF1, RSPO1, RSPO2, RSPO3, RSRC1, RSRP1, RSU1, RTBDN, RTEL1, RTN1, RTN4, RUNDC3B,
RUNX1T1, RUNX3, RUVBL2, RWDD3, RWDD3-DT, RXFP2, RXRA, RYR2, S1PR1, SAMD13, SAMD3, SAMD4A, SAP18, SARAF, SASH1, SATB2, SATB2-AS1, SBSPON, SC5D, SCAF8, SCAP, SCAT8, SCIN, SCML2, SCML4,
SCN8A, SCYL1, SDCBP, SDE2, SDHAF2, SDK1-AS1, SEC22B, SEC22C, SEC31A, SELENBP1, SELENOW, SEMA3C, SEMA3D, SEMA3E, SEMA6C, SEMA6D, SENP1, SEPTIN7, SEPTIN7-DT, SEPTIN9, SERP1, SESN3, SETD5, SETDB2, SF3A3,
SFMBT2, SFN, SFRP2, SFTA3, SFTPC, SGK1, SGK3, SGO1, SH2D3C, SH3BP2, SH3GL1, SHE, SHH, SHLD2P1, SHOC1, SHOC2, SHOX2, SHPRH, SIAH1, SIDT1, SIDT2, SINHCAF, SIX3, SIX3-AS1, SKAP2,
SKIL, SKOR1, SKOR2, SLAIN1, SLC16A10, SLC17A3, SLC17A6, SLC1A3, SLC20A2, SLC22A16, SLC22A17, SLC22A23, SLC22A5, SLC25A19, SLC25A23, SLC25A3P1, SLC25A51, SLC25A6, SLC26A5, SLC26A7, SLC26A9, SLC29A2, SLC2A2, SLC2A8, SLC30A3,
SLC37A4, SLC39A10, SLC39A13, SLC39A8, SLC48A1, SLC4A10, SLC4A11, SLC61A1, SLC6A13, SLC6A15, SLC6A20, SLC6A6, SLC6A9, SLC71A1, SLC7A9, SLC9A2, SLC9A7P1, SLC9B1, SLFN12L, SLFN13, SLIT3, SLITRK6, SLPI, SLX9, SMAD7,
SMAP1, SMC4, SMDT1, SMIM1, SMIM19, SMIM43, SMYD3, SNAI3, SNAP29, SNAPC3, SNCA, SNCB, SNHG3, SNORA11F, SNORA21B, SNORD118, SNORD3P1, SNORD65B, SNRNP35, SNRPC, SNTG1, SNUPN, SNX8, SOS1, SOSTDC1,
SOWAHA, SOX2-OT, SOX5, SOX6, SOX7-AS1, SOX9-AS1, SP2, SP3, SPAG1, SPAG17, SPATA24, SPIRE1, SPRED2, SPRING1, SPRY1, SPX, SRCAP, SRP54, SRRM3, SSBP1, SSBP4, SSNA1, SSPN, ST3GAL2, ST3GAL5,
ST6GAL1, ST7-OT4, STAG3, STAP2, STARD9, STAT4-AS1, STC2, STIM2, STIM2-AS1, STIP1, STK3, STK32A, STK35, STMN1, STMN3, STUB1, STUB1-DT, STUM, STX11, STX4, STXBP5, STXBP5L, STXBP6, SUCO, SULF1,
SULT2A1, SUSD4, SYBU, SYCE2, SYCP2L, SYDE2, SYNE2, SYT10, SYT14, SYT2, TAC1, TACO1, TAF13, TAF5LP1, TAFA2, TAL1, TANC1, TANGO6, TAPT1, TARBP1, TARID, TARS2, TBC1D17, TBCD, TBL1X,
TBL1XR1, TBL3, TBR1, TBX1, TC2N, TCAIM, TCF12, TCF15, TCF4, TCF7L2, TECTA, TEK, TENM2, TENT4A, TFAP2B, TFAP2E-AS1, TFDP2, TFPI, TFPI2, THADA, THAP5, THBS4, THEM4, THSD4, THUMPD3-AS1,
TIGD5, TIGD6, TIGD7, TINF2, TIPIN, TJP1, TLCD3B, TLE5, TLK1, TLL1, TLX2, TLX3, TMBIM6, TMC1, TMC6, TMED3, TMEFF2, TMEM109-DT, TMEM121, TMEM167B, TMEM167B-DT, TMEM178A, TMEM179B, TMEM181, TMEM184A,
TMEM192, TMEM230, TMEM231, TMEM250, TMEM260, TMEM266, TMEM38B, TMEM41B, TMEM53, TMEM59L, TMEM64, TMEM87B, TMEM94, TMOD1, TMPO-AS1, TNFRSF11A, TNFRSF9, TNPO3, TOMM20P2, TOMM40L, TONSL, TOP3B, TP53BP2, TPI1P2, TPM1,
TPRG1, TPRG1L, TRA2B, TRAF4, TRAK1, TRAPPC6A, TRAV13-1, TRAV13-2, TRBV23-1, TRBV23OR9-2, TRBV29-1, TRD-AS1, TRIB1, TRIM15, TRIM24, TRIM25, TRIM26BP, TRIM27, TRIM36, TRIM47, TRIM59, TRIM59-IFT80, TRIM67, TRMU, TRPA1,
TRPM6, TRPM7, TSC22D4, TSEN15, TSEN34, TSGA10, TSLIG3B, TSPAN33, TSPAN5, TSPAN8, TTC23, TTC9B, TTN, TTYH2, TUBA1B, TUBB2B, TUBGCP5, TUFT1, TULP4, TUT4, TXNDC5, TYW2, U2AF2, U2SURP, UBA2,
UBB, UBC, UBE2E1, UBE2J1, UBE2Q2, UBE2Q2P1, UBFD1, UBL4A, UBL7, UBL7-DT, UBTFL6, UBXN2A, UCHL1, UCHL5, UGCG, UHMK1, UHRF1, UNC119, UNC5B, UNC93B1, UPK3A, URGCP, URGCP-MRPS24, UROD, USB1,
USP14, USP17L24, USP30, USP32, USP34-DT, USP38, UTP4, UTS2B, UXS1, VAMP3, VANGL2, VAV3, VAV3-AS1, VCAN, VCAN-AS1, VDR, VEPH1, VEZF1, VGF, VGLL2, VIM, VIM-AS1, VIRMA, VIRMA-DT, VPS13C,
VPS41, VPS9D1, VSNL1, VSX1, VTA1, VWA5A, WAPL, WASHC2FP, WDR11-DT, WDR13, WDR37, WDR74, WEE1, WEE2-AS1, WHSC1L2P, WIZ, WNK2, WNT8B, WRAP73, WWC2, WWC2-AS2, XAB2, XXYLT1, XYLB, YBEY,
YDJC, YES1, YTHDF1, YY1AP1, Y_RNA, Z94721.1, ZAR1, ZAR1L, ZBED11, ZBED6, ZBTB18, ZBTB33, ZBTB8B, ZC3H13, ZCCHC4, ZCWPW1, ZCWPW2, ZDBF2, ZDHHC2, ZDHHC5, ZDHHC8, ZEB1, ZEB1-AS1, ZFAT, ZFHX4-AS1,
ZFPM2, ZIC2, ZIC4, ZKSCAN2, ZMIZ1-AS1, ZMYM6, ZNF143, ZNF143-AS1, ZNF165, ZNF180, ZNF214, ZNF22-AS1, ZNF276, ZNF281, ZNF3, ZNF319, ZNF337, ZNF385A, ZNF385B, ZNF385D, ZNF428, ZNF436, ZNF436-AS1, ZNF485, ZNF521,
ZNF526, ZNF554, ZNF561, ZNF561-AS1, ZNF569, ZNF570, ZNF580, ZNF581, ZNF589, ZNF593, ZNF618, ZNF638, ZNF639, ZNF675, ZNF689, ZNF75A, ZNF774, ZNF775, ZNF778, ZNF778-DT, ZNF782, ZNF804B, ZNF823, ZNF861P, ZNRF1,
ZNRF3, ZSCAN12, ZSCAN25, ZSWIM5, ZW10, ZWINT
